# positive regulation of L-leucine import across plasma membrane

Organism: Mus musculus
Source: Gene Ontology annotations
Aspect: biological process
Evidence codes: IEA electronic annotation; ISO sequence orthology

Any process that activates or increases the frequency, rate or extent of L-leucine import across plasma membrane.

Genes annotated directly (1):
- Slc7a5 (solute carrier family 7 (cationic amino acid transporter, y+ system), member 5): involved in, ISO; IEA

Identifier: GO:1905534
Synonyms: positive regulation of L-leucine import into cell; up regulation of L-leucine import into cell; upregulation of L-leucine import into cell
Parent terms: is a positive regulation of organic acid transport; is a positive regulation of transmembrane transport; is a positive regulation of amino acid transport; is a regulation of L-leucine import across plasma membrane
Regulates: positively regulates L-leucine import across plasma membrane
